# PMC2761115__F2

Organism: Homo sapiens
Source: Harmonizome dataset PFOCR Pathway Figure Associations 2023
Set type: pathway

Gonad function and sexual differentiation (Pathway Figure Optical Character Recognition, )

Genes (13):
FGF9, EMX2, WT1, DHH, SRY, LHX9, RSPO1, FST, INHBB, WNT4, SF1, AMH, SOX9

Study: PMC2761115
Link: https://pfocr.wikipathways.org/figures/PMC2761115__F2.html
